Organism: Escherichia coli K-12
Source: iModulonDB, PRECISE 278
Method: independent component analysis of RNA-seq profiles; genes with weights of opposite sign move in opposite directions

Genes (13):
- ibpB (small heat shock protein IbpB): weight +0.223
- ibpA (small heat shock protein IbpA): weight +0.207
- dnaK (chaperone protein DnaK): weight +0.192
- groS (cochaperonin GroES): weight +0.191
- htpG (chaperone protein HtpG): weight +0.184
- groL (chaperonin GroEL): weight +0.177
- clpB (ClpB80;chaperone protein ClpB): weight +0.167
- dnaJ (chaperone protein DnaJ): weight +0.141
- ycjX (DUF463 domain-containing protein YcjX): weight +0.137
- fxsA (protein FxsA): weight +0.122
- hslV (peptidase component of the HslVU protease): weight +0.116
- hslU (ATPase component of the HslVU protease): weight +0.112
- ycjF (DUF697 domain-containing inner membrane protein YcjF): weight +0.108

iModulon: RpoH
Regulator: RpoH
Function: Heat shock response
Category: Stress Response
